Organism: Homo sapiens
Source: Enrichr library Rummagene signatures
Set type: gene sets mined from supplementary tables of open-access papers
Resource: https://rummagene.com/

Labelled up (205):
TMEM176B, CAMKV, GRIK2, CHST13, LPL, MRPL24, PLAAT3, TUBA3C, FHOD3, DLX5, CD300C, RGL3, DPYSL2, MYOF, ABHD16B, CX3CR1, TPPP3, TCF24, MARCO, PTGIS, MYOD1, POU5F1B, HSPB7, FAM149A, FFAR4,
STAB1, FAM135B, FEZ1, TLDC2, MAP3K6, CYP2C19, ZNF366, GASK1B, SCGB3A2, CD300E, MKX, S100A11, LGALS2, CACNG6, PRSS3, ADGRD1, C1QTNF9B, CCL1, SCUBE1, GJA3, MS4A14, MS4A4A, SELPLG, C1QTNF9, SCIMP,
CYP2C18, KLF4, FAM163A, MDGA2, LILRA2, S100A10, PRR29, JAML, S100A4, CD180, VSIG4, BMP10, LILRA6, ANKRD35, NHSL2, CES1, ULBP3, MUC16, CBR1, ZIC2, GLI2, NKX2-5, CYP2C9, SCG2, CH25H,
FN1, C1QTNF2, TPPP, CCR2, SLC46A2, IL22RA2, ENHO, LY86, MMP17, TDRD1, LGALS1, PTGFR, LYPD2, TLR5, NAPSA, SLC13A4, CLVS1, ITGA7, RTL3, MS4A6E, SULF2, CCDC170, LHX9, LILRA3, SERPINI2,
TDRD5, LILRA4, LRRC63, FOXH1, SLC37A2, BMP8B, SOX21, KRT80, KRT5, CRIP1, MLPH, NAV3, RRAS, ATRNL1, UNC5A, ARTN, PRSS3P2, RNASE6, RIMS2, OLIG1, FGD2, CAMK1, ZDHHC11B, ULBP1, IL12B,
BMP8A, GDPD4, EMX2, CPNE8, CSPG4, TUBA3D, CYP27A1, CD163, ADGRL2, NLGN1, TMEM150B, XCR1, SLC7A7, LILRA1, S100Z, MS4A6A, NAIP, ATP6V1C2, RASSF4, PDE7B, LPO, CD14, ULBP2, FCER1G, PITX1,
VSTM2L, PRSS1, ARHGEF10L, RLN3, CES1P1, CDH23, PYCARD, IFI30, CATSPER1, TRIL, CAP2, ASTN2, TPRG1, UGT3A2, ATP2B2, LUM, MTMR11, PRSS2, ASGR2, GSDMC, PCDH15, SH3TC2, LILRB2, ABCB11, SOX1,
LILRB5, MGARP, CLEC4F, MS4A4E, TMEM176A, ABCC9, POU5F1, GABBR1, CFAP46, WDR49, ALOX12B, CNTN1, OTOG, VCAN, UGT3A1, CLEC10A, NLRP12, TNFRSF8, CAVIN3, LILRB1, MMP7, CD1D, RBM24, VAT1L, PZP,
ZDHHC11, BDKRB2, ZDHHC19, UPP2, TTLL7

Gene set: PMC10087374-IJLH-45-53-s003.xlsx-Table S2 Up-Gene
Study: PMC10087374
